Organism: Homo sapiens
Source: TransmiR v3, ChIP-seq

Level 1: binding at a predicted promoter (5):
hsa-mir-6784, hsa-mir-6506, hsa-mir-6797, hsa-mir-484, hsa-mir-12136

Level 2: binding at a promoter supported by high-throughput data (1):
hsa-mir-6816

Transcription factor: ZNF764 (zinc finger protein 764)
